acetylesterase activity
Rattus norvegicus, Gene Ontology annotations

Catalysis of the reaction: an acetic ester + H2O = an alcohol + acetate.

Identifier: GO:0008126
Parent terms: is a short-chain carboxylesterase activity
Child terms with annotated genes: sialate O-acetylesterase activity (1)
Aspect: molecular function
Evidence codes: IBA biological aspect of ancestor; IDA direct assay; IEA electronic annotation; ISO sequence orthology; ISS sequence or structural similarity

Genes annotated directly (6):
- Abhd1 (abhydrolase domain containing 1): enables, IBA
- Cel (carboxyl ester lipase): enables, IEA; ISS; ISO
- Abhd2 (abhydrolase domain containing 2, acylglycerol lipase): enables, IEA; IBA; ISO
- Lipc (lipase C, hepatic type): enables, IDA PMID:1940628
- Aadac (arylacetamide deacetylase): enables, IEA; ISO
- Abhd3 (abhydrolase domain containing 3, phospholipase): enables, IBA

Further genes annotated to more specific terms (1):
- Siae (sialic acid acetylesterase)
